Organism: Homo sapiens
Source: Harmonizome dataset GO Biological Process Annotations 2015
Set type: biological process

Genes (9):
ARRB1 ATG5 ATG7 BRCA1 CTBP1 IWS1 MUC1 SIRT1 SPI1

Set: regulation of histone h4 acetylation
Any process that modulates the rate, frequency, or extent of histone H4 acetylation, the modification of histone H4 by the addition of an acetyl group. (Gene Ontology, GO_0090239)
Link: http://amigo.geneontology.org/amigo/term/GO:0090239
